Regulator: MYOD1 (myogenic differentiation 1)
Organism: Homo sapiens
Source: RegNetwork

Targets (48):
ACACB ASCL3 BHLHA15 BHLHE41 CALM1 CALM2 CALM3 CDC34 CDK2 CDK4 CDKN1C CIB2 CREBBP CSRP3 EP300 HAND1 HBEGF HDAC1 HEY1 HSP90AA1 ID1 ID2 ID3 ID4 JUN
KAT2B MEF2A MOS MYOD1 NCOR2 NR2F2 PHB2 PRKCA PSMD4 RB1 RORA RXRA SLC9A2 SMAD3 SMAD4 SMAD7 SP1 SRF STAT3 SUV39H1 TCF3 TCF4 TWIST1
